ZNF556 (zinc finger protein 556)
Homo sapiens, ChEA3 tissue library, breast

Content: genes co-expressed with the factor in samples of this tissue

Co-expressed genes (300):
GEMIN6, CA5A, ZNF554, ZNF674, LRRC57, ZNF793, C2orf81, NANOG, ZNF283, ZNF774, NMNAT1, SAG, DRAXIN, IDO2, IGHVII-30-43, MORN3, CDHR4, MRPS17P1, TLCD2, ATP1A4, ZNF383, PSPN, ZNF665, ZNF844, C5AR2,
RP11-307A17.2, AP006285.1, AP006285.2, TCF23, MTCO1P25, METTL2B, BNIP3P28, ACBD7, RP11-339B9.1, RILPL2, ZNF321P, SLC36A2, OR7D2, HYKK, NKAP, AC025335.1, MS4A10, DAPK2, TMEM130, TMEM266, DACT3, AC110926.4, AL354828.2, TCEANC2, RP11-111M22.2,
LRMDA, RP11-266I3.1, GPR82, ZNF850, RP11-570L14.1, ZNF713, HAP1, MCF2L2, RPS6KA5, SLC35E3, RP11-58E21.1, ZNF765, ZNF726, RP11-231P20.2, CTD-2521M24.4, FBXO48, BCL2L15, MTFMT, ZNF483, NOS1, RP11-15G8.1, SMIM31, OPRD1, RAD51D, AICDA,
RP11-2I17.1, RNF125, WDR31, CCNB3P1, C17orf75, CSF2RA, DHODH, HINFP, CHST6, LRTOMT, ZNF716, ZNF347, MANSC1, LRRC36, C2orf92, ZNF506, PLCXD1, RP11-124D2.7, ATCAY, KCNA7, MSANTD1, TSPAN10, TMEM236, SLC25A34, CNR2,
ZBTB8A, RP11-586D19.1, MAST1, SNX29P2, SLC24A4, SLC26A8, NPFFR1, ZNF677, CFAP97D1, PCDHGA6, RP1-296G17.3, TSLIG3C, XPNPEP3, EFCAB11, DCDC1, NLRP12, SLC47A1, LAIR1, ANKS4B, RASGRP3, SLC5A5, IZUMO1, FRRS1L, SEC14L6, RPS6P20,
AL354828.1, MPLKIP, VSIG1, MYCBPAP, DPY19L2P2, TLCD3B, LRRC19, EBPL, CRX, ZKSCAN3, CASP16P, CFAP221, AC156455.2, LRRC74B, AP4S1, ZNF891, ZBTB8B, RP11-169L17.3, AC016712.1, FAM153B, OTUD6A, TMEM116, AGBL1, ASB18, DDX50P1,
ZNF345, LRRC2, RP11-809N15.3, PNLIPRP1, ZNF829, PRND, BCL2L14, SIGLEC8, PPP5D1P, CRPPA, OLA1P3, ZNF766, FAM221A, CTD-3088G3.8, ZNF583, TMEM192, ZBTB25, FRMPD1, SLC27A5, CYP17A1, MTO1, KCTD19, KIR3DX1, CHST12, LRRN4CL,
ZNF490, C2CD3, SCN3B, CTC-281F24.3, SLC4A5, LCTL, CHRNA7, ODAPH, AC111200.2, SLC7A14, OPA3, RP11-153I24.5, CCDC158, GABPB2, MAP3K15, DDX25, CCR4, GALR1, RP11-10O17.1, LPO, CTB-134H23.3, MED9, ASPA, CCDC38, ZNF8,
DNAH9, PRR23C, AAMDC, PKD1L2, RHBG, ZNF90P3, ABHD18, FAAP24, SMG1P7, MOGAT3, MRLN, CIBAR1P2, ZNF396, GTF2IRD2, CA14, MTND4P30, CYB5R5, SCAI, DNAL1, ZDHHC24, CNBD2, RP11-617J18.1, KCNE1, DLEU1, WDR93,
AC073065.3, CCL16, CROCCP3, ART4, CNKSR3, SYT5, FCAR, NPHP1, OR51E2, ZFP14, NIBAN3, ZKSCAN7, MIR9-1HG, CLNK, SLC19A4P, RASEF, ZNF567, BNIP3P37, FAM221B, ZNF605, TRIM73, ZNF225, GTF2IP7, IHO1, NR5A2,
RAD9B, RP11-192H23.4, ANKLE1, FOXL2NB, TSSC2, NDST3, NME6, FCRL2, HELB, EIF1AY, HYAL4, RP11-365F18.3, RP11-209M4.1, MYT1L, PCDH11Y, ATP1B4, RP11-444E17.6, HRH4, RP11-308D16.2, ABRAXAS1, FAM74A4, MAPKAPK5, ZNF154, IRGQ, LRRTM4,
CEP112, ZNF70, ZIM3, C8orf34, KIF6, CFAP74, PRR19, CCDC127, WNT9B, MAS1, LYRM4, METTL21A, SLC16A10, TVP23C, ZNF738, FBXW10, ORAI2, NPAP1P3, LILRA2, TERB1, IGHVII-20-3, RPL21P135, ABHD1, TRMT9B, ANKRD45
